inositol phosphate catabolic process
Candida dubliniensis CD36, Gene Ontology annotations

The chemical reactions and pathways resulting in the breakdown of an inositol phosphate, 1,2,3,4,5,6-cyclohexanehexol, with one or more phosphate groups attached.

Identifier: GO:0071545
Synonyms: inositol phosphate breakdown; inositol phosphate catabolism; inositol phosphate degradation
Parent terms: is a inositol phosphate metabolic process; is a polyol catabolic process; is a organophosphate catabolic process
Aspect: biological process
Evidence codes: IEA electronic annotation

Genes annotated directly (1):
- CD36_52040 (polyphosphatase): acts upstream of or within, IEA
